congenital disorder of glycosylation type IIy
Rattus norvegicus, Rat Genome Database disease ontology annotations

A congenital disorder of glycosylation type II that is characterized by poor overall growth and global developmental delay with impaired intellectual development and that has material basis in compound heterozygous mutations in the GET4 gene on chromosome 7p22.

Identifier: DOID:0051052
Synonyms: CDG2Y; CDG IIy; CDGIIY
Parent terms: is a congenital disorder of glycosylation type II; is a autosomal recessive disease
Evidence codes: ISO sequence orthology

Genes annotated directly (1):
- Get4 (guided entry of tail-anchored proteins factor 4): ISO from OMIM; ISO from ClinVar PMID:25741868
